Organism: Danio rerio
Source: ZFIN single-gene phenotypes, by affected structure or process
Aspect: biological process

Genes whose perturbation gives this phenotype (13):
- arl6ip1 (ARL6 interacting reticulophagy regulator 1): (disrupted) AB + MO1-arl6ip1 + MO4-tp53 ZDB-PUB-120326-14; (disrupted) AB + MO1-arl6ip1 ZDB-PUB-120326-14; (disrupted) AB + MO2-arl6ip1 ZDB-PUB-120326-14
- bace2 (beta-secretase 2): (disrupted) bace2<hu3332/hu3332> ZDB-PUB-130226-1
- capzb (capping actin protein of muscle Z-line subunit beta): (disrupted) capzb<hi1858bTg/hi1858bTg>; w47Tg ZDB-PUB-160114-5
- hdac1 (histone deacetylase 1): (disrupted) AB + MO1-hdac1 ZDB-PUB-160728-14
- igsf11 (immunoglobulin superfamily member 11): (disrupted) igsf11<utr15e1/utr15e1> (AB) ZDB-PUB-120830-10
- kita (KIT proto-oncogene, receptor tyrosine kinase a): (arrested) kita<b5/b5> (AB) ZDB-PUB-990830-7
- lrmda: (disrupted) WT + MO2-lrmda + MO4-tp53 ZDB-PUB-130222-12
- mitfa: (disrupted) WT + MO1-mitfa ZDB-PUB-040810-9
- oscp1a (organic solute carrier partner 1a): (process quality) AB/TL + MO1-oscp1a ZDB-PUB-190517-5
- psenen (presenilin enhancer, gamma-secretase subunit): (disrupted) WT + MO1-psenen ZDB-PUB-170314-5
- sox10 (SRY-box transcription factor 10): (disrupted) sox10<t3/t3> ZDB-PUB-001017-1; (disrupted) sox10<tw2/tw2> ZDB-PUB-001017-1
- wdr11 (WD repeat domain 11): (disrupted) AB/TL + MO1-wdr11 ZDB-PUB-171222-2; (disrupted) AB/TL + MO2-wdr11 ZDB-PUB-171222-2
- zic2b (zic family member 2 (odd-paired homolog, Drosophila) b): (decreased process quality) WT + MO2-zic2b ZDB-PUB-130610-54

Phenotype: melanocyte migration
The orderly movement of melanocytes from one site to another, often during the development of a multicellular organism. A melanocyte is a pigment cell derived from the neural crest. It contains melanin-filled pigment granules, which give a brown to black appearance.
Identifier: GO:0097324
Parent terms: is a epithelial cell migration
